Organism: Homo sapiens
Source: PTMsigDB
Category: kinase substrate sites curated by PhosphoSitePlus

Substrates and sites (10):
- CAMK2A (calcium/calmodulin dependent protein kinase II alpha): S332
- CDKN1B (cyclin dependent kinase inhibitor 1B): T157; T198
- EIF4G3 (eukaryotic translation initiation factor 4 gamma 3): S1156
- GCM1 (GCM transcription factor 1): T174; S177; S47; S178; S269
- HDAC5 (histone deacetylase 5): S498; S259
- HDAC9 (histone deacetylase 9): S220; S451
- LIPE (lipase E, hormone sensitive type): S855
- MYL9 (myosin light chain 9): S20
- PPME1 (protein phosphatase methylesterase 1): S15
- RPS19 (ribosomal protein S19): S59

Kinase: CAMK1A/CAMK1
